Fluoxetine Action Pathway
Mus musculus, PathWhiz, Enrichment Map gene sets

Identifier: PW000428
Note: members projected from human orthologs

Genes (28):
- Adra1a (adrenergic receptor, alpha 1a)
- Atp1a1 (ATPase, Na+/K+ transporting, alpha 1 polypeptide)
- Atp1a2 (ATPase, Na+/K+ transporting, alpha 2 polypeptide)
- Atp1a3 (ATPase, Na+/K+ transporting, alpha 3 polypeptide)
- Atp1b1 (ATPase, Na+/K+ transporting, beta 1 polypeptide)
- Atp1b2 (ATPase, Na+/K+ transporting, beta 2 polypeptide)
- Atp1b3 (ATPase, Na+/K+ transporting, beta 3 polypeptide)
- Cacna1a (calcium channel, voltage-dependent, P/Q type, alpha 1A subunit)
- Cacna2d2 (calcium channel, voltage-dependent, alpha 2/delta subunit 2)
- Cacnb1 (calcium channel, voltage-dependent, beta 1 subunit)
- Chrna4 (cholinergic receptor, nicotinic, alpha polypeptide 4)
- Chrnb2 (cholinergic receptor nicotinic beta 2 subunit)
- Cyp2c50 (cytochrome P450, family 2, subfamily c, polypeptide 50)
- Cyp2d22 (cytochrome P450, family 2, subfamily d, polypeptide 22)
- Cyp3a16 (cytochrome P450, family 3, subfamily a, polypeptide 16)
- Drd1 (dopamine receptor D1)
- Grin1 (glutamate receptor, ionotropic, NMDA1 (zeta 1))
- Grin2a (glutamate receptor, ionotropic, NMDA2A (epsilon 1))
- Htr1a (5-hydroxytryptamine (serotonin) receptor 1A)
- Kcnd2 (potassium voltage-gated channel, Shal-related family, member 2)
- Oprm1 (opioid receptor, mu 1)
- Pcsk2 (proprotein convertase subtilisin/kexin type 2)
- Pomc (pro-opiomelanocortin-alpha)
- Scn10a (sodium channel, voltage-gated, type X, alpha)
- Scn1b (sodium channel, voltage-gated, type I, beta)
- Slc6a2 (solute carrier family 6 (neurotransmitter transporter, noradrenalin), member 2)
- Slc6a3 (solute carrier family 6 (neurotransmitter transporter, dopamine), member 3)
- Slc6a4 (solute carrier family 6 (neurotransmitter transporter, serotonin), member 4)
